GO term: hippocampal neuron apoptotic process
Species: Homo sapiens
Database: Gene Ontology annotations
Description: Any apoptotic process that occurs in a hippocampal neuron.
Identifier: GO:0110088
Parent terms: is a neuron apoptotic process
Aspect: biological process
Evidence codes: IEA electronic annotation

Genes annotated directly (2):
- APP (amyloid beta precursor protein): involved in, IEA
- ELK1 (ETS transcription factor ELK1): involved in, IEA
